Organism: Mus musculus
Source: Mouse Genome Informatics, Mammalian Phenotype annotations of single-gene genotypes
Further genes annotated only to more specific terms: 329

Genes whose perturbation gives this phenotype (32):
- Il4ra (interleukin 4 receptor, alpha): Il4ra<tm1Fbb>/Il4ra<tm1Fbb> PMID:18220315
- Mpl (Mpl proto-oncogene, thrombopoietin receptor): Mpl<hlb219>/Mpl<hlb219> PMID:19059699
- Nfil3 (nuclear factor, interleukin 3, regulated): Nfil3<tm1Pbro>/Nfil3<tm1Pbro> PMID:24442434
- Ifng (interferon gamma): Ifng<tm1Ts>/Ifng<tm1Ts> PMID:9531602; Ifng<tm1.1Hayg>/Ifng<tm1.1Hayg> PMID:25342713
- Zdhhc1 (zinc finger, DHHC domain containing 1): Zdhhc1<tm1Yyiw>/Zdhhc1<tm1Yyiw> PMID:25299331
- Mmp25 (matrix metallopeptidase 25): Mmp25<Gt(IST14198E10)Tigm>/Mmp25<Gt(IST14198E10)Tigm> PMID:27259858
- Cd163 (CD163 antigen): Cd163<tm1(KOMP)Vlcg>/Cd163<tm1(KOMP)Vlcg> PMID:26242746
- Sh3bp2 (SH3-domain binding protein 2): Sh3bp2<tm1.1Ics>/Sh3bp2<tm1.1Ics> PMID:25705883; Sh3bp2<tm1.1Ics>/Sh3bp2<+> PMID:25705883; Sh3bp2<tm1Rtpl>/Sh3bp2<tm1Rtpl> PMID:25705883
- Prf1 (perforin 1 (pore forming protein)): Prf1<tm1Sdz>/Prf1<tm1Sdz> PMID:15069016
- Pdia6 (protein disulfide isomerase associated 6): Pdia6<em1Btlr>/Pdia6<m1Btlr> PMID:31985756
- Slc33a1 (solute carrier family 33 (acetyl-CoA transporter), member 1): Slc33a1<tm1.1Lpu>/Slc33a1<+> PMID:24828632
- Cd44 (CD44 antigen): Cd44<tm1Mak>/Cd44<tm1Mak> PMID:11342603
- Peli2 (pellino 2): Peli2<tm1.1Arte>/Peli2<tm1.1Arte> PMID:29674674
- 1700016L21Rik (RIKEN cDNA 1700016L21 gene): 1700016L21Rik<Tg(Itgax-HBEGF/EGFP)57Lan>/0 PMID:22367054
- C9orf72 (C9orf72, member of C9orf72-SMCR8 complex): C9orf72<tm1Eggn>/C9orf72<tm1Eggn> PMID:27412785; C9orf72<tm1.1Eggn>/C9orf72<tm1.1Eggn> PMID:27412785
- Serpina6 (serine (or cysteine) peptidase inhibitor, clade A, member 6): Serpina6<tm1Tew>/Serpina6<tm1Tew> PMID:16980625
- Il2 (interleukin 2): Il2<tm1Hor>/Il2<tm1Hor> PMID:22590468
- Foxn1 (forkhead box N1): Foxn1<nu>/Foxn1<nu> PMID:9820556
- Asah1 (N-acylsphingosine amidohydrolase 1): Asah1<tm1.2Geno>/Asah1<tm1.2Geno> PMID:29908121
- Nfkbia (nuclear factor of kappa light polypeptide gene enhancer in B cells inhibitor, alpha): Nfkbia<tm1.1Pjc>/Nfkbia<tm1.1Pjc> PMID:20696914
- Csf1r (colony stimulating factor 1 receptor): Csf1r<tm1Ers>/Csf1r<tm1Ers> PMID:11756160
- Lrrc8e (leucine rich repeat containing 8 family, member E): Lrrc8e<em1Bcgen>/Lrrc8e<em1Bcgen> PMID:32277911
- Trim31 (tripartite motif-containing 31): Trim31<em1Cya>/Trim31<em1Cya> PMID:27929086
- Lyn (Lyn proto-oncogene, Src family tyrosine kinase): Lyn<tm1Sor>/Lyn<tm1Sor> PMID:23940344
- Ace2 (angiotensin converting enzyme 2): Ace2<em1(ACE2)Yowa>/Ace2<em1(ACE2)Yowa> PMID:32485164
- Socs2 (suppressor of cytokine signaling 2): Socs2<tm1Wehi>/Socs2<tm1Wehi> PMID:22562833
- Marchf3 (membrane associated ring-CH-type finger 3): Marchf3<em1Hbsh>/Marchf3<em1Hbsh> PMID:30442668
- Siglech (sialic acid binding Ig-like lectin H): Siglech<tm1.1Ksat>/Siglech<tm1.1Ksat> PMID:22177923
- Serpinb1a (serine (or cysteine) peptidase inhibitor, clade B, member 1a): Serpinb1a<tm1.1Cben>/Serpinb1a<tm1.1Cben> PMID:17664292
- Slc6a14 (solute carrier family 6 (neurotransmitter transporter), member 14): Slc6a14<tm1Gana>/Slc6a14<tm1Gana> PMID:26173258
- Slc15a4 (solute carrier family 15, member 4): Slc15a4<tm1Tkyo>/Slc15a4<tm1Tkyo> PMID:21277849
- Il22 (interleukin 22): Il22<tm1.1Lex>/Il22<tm1.1Lex> PMID:22038916

Phenotype: abnormal circulating cytokine level
deviation from the normal levels in the blood of any of the non-antibody proteins made by inflammatory leukocytes and some non-leukocytic cells that affect the behavior of other cells
Identifier: MP:0010210
Parent terms: is a abnormal circulating protein level; is a abnormal cytokine level
Child terms with annotated genes: abnormal circulating interferon level (131); abnormal circulating tumor necrosis factor level (142); abnormal circulating interleukin level (276); abnormal circulating chemokine level (33); increased circulating cytokine level (193); decreased circulating cytokine level (148)
